# EBAG9

Organism: Homo sapiens
Source: miEAA, NPInter mature

microRNAs (37):
- hsa-miR-5195-3p
- hsa-miR-643
- hsa-miR-186-3p
- hsa-miR-155-3p
- hsa-miR-421
- hsa-miR-613
- hsa-miR-297
- hsa-miR-30a-3p
- hsa-miR-576-3p
- hsa-miR-505-3p
- hsa-miR-568
- hsa-miR-409-3p
- hsa-miR-3121-3p
- hsa-miR-607
- hsa-miR-569
- hsa-miR-424-3p
- hsa-miR-514b-3p
- hsa-miR-30e-3p
- hsa-miR-320d
- hsa-miR-567
- hsa-miR-3149
- hsa-miR-320b
- hsa-miR-145-3p
- hsa-miR-320a-3p
- hsa-miR-30b-3p
- hsa-miR-4277
- hsa-miR-30d-3p
- hsa-miR-371a-3p
- hsa-miR-877-3p
- hsa-miR-21-3p
- hsa-miR-382-5p
- hsa-miR-206
- hsa-miR-1-3p
- hsa-miR-30c-1-3p
- hsa-miR-33a-3p
- hsa-miR-320c
- hsa-miR-514a-3p
